Organism: Homo sapiens
Source: Human Protein Atlas (part 2 of 2)

Genes, continued:
- LEFTY1: (cell type enhanced, 182.8 nCPM)
- LGALS2: (cell type enhanced, 2372.2 nCPM)
- LGALS3: (cell type enhanced, 6455.8 nCPM)
- LGALS3BP: (cell type enhanced, 863.4 nCPM)
- LGALS4: (cell type enhanced, 5486.9 nCPM)
- LGALS9: (cell type enhanced, 184.1 nCPM)
- LIPH: (cell type enhanced, 641.7 nCPM)
- LLGL2 (LLGL scribble cell polarity complex component 2): (cell type enhanced, 580.7 nCPM)
- LOC105377203: (cell type enriched, 167.9 nCPM)
- LRRC19: (cell type enhanced, 129.4 nCPM)
- LRRC31: (cell type enhanced, 19.4 nCPM)
- LRRC66: (cell type enhanced, 52.3 nCPM)
- LRRC75B: (cell type enhanced, 45.4 nCPM)
- LTK: (cell type enhanced, 22.4 nCPM)
- LYPD8: (cell type enhanced, 20.9 nCPM)
- MALL: (cell type enhanced, 53.9 nCPM)
- MALRD1: (cell type enhanced, 927.4 nCPM)
- MAMDC4 (MAM domain containing 4): (cell type enhanced, 24.8 nCPM)
- MAOA: (cell type enhanced, 920.0 nCPM)
- MAPK3: (cell type enhanced, 268.7 nCPM)
- MARVELD3: (cell type enhanced, 274.3 nCPM)
- MATN1: (cell type enhanced, 23.2 nCPM)
- MBD3L3: (cell type enhanced, 3.5 nCPM)
- MDK: (cell type enhanced, 847.2 nCPM)
- MEP1A: (cell type enriched, 969.2 nCPM)
- MEP1B: (group enriched, 282.4 nCPM)
- MFSD2A: (cell type enhanced, 345.7 nCPM)
- MGAM: (cell type enhanced, 255.5 nCPM)
- MGAT3: (cell type enhanced, 94.0 nCPM)
- MIER3: (cell type enhanced, 105.0 nCPM)
- MISP: (cell type enriched, 1134.4 nCPM)
- MME: (cell type enhanced, 898.7 nCPM)
- MMP15: (cell type enhanced, 86.1 nCPM)
- MOGAT2 (monoacylglycerol O-acyltransferase 2): (cell type enhanced, 209.8 nCPM)
- MOGAT3: (cell type enriched, 160.3 nCPM)
- MPND: (cell type enhanced, 70.9 nCPM)
- MPST: (cell type enhanced, 1169.7 nCPM)
- MS4A10: (cell type enriched, 340.1 nCPM)
- MS4A12: (cell type enriched, 1080.0 nCPM)
- MS4A18: (group enriched, 7.5 nCPM)
- MS4A8: (group enriched, 767.9 nCPM)
- MST1R: (cell type enhanced, 40.6 nCPM)
- MT-CO1 (mitochondrially encoded cytochrome c oxidase I): (cell type enhanced, 89897.0 nCPM)
- MT-ND2: (cell type enhanced, 32456.0 nCPM)
- MT1B: (cell type enhanced, 3.4 nCPM)
- MT1E: (cell type enhanced, 4972.0 nCPM)
- MT1F: (cell type enhanced, 1816.9 nCPM)
- MT1H (metallothionein 1H): (cell type enhanced, 2949.4 nCPM)
- MTMR11: (cell type enhanced, 129.3 nCPM)
- MTTP: (group enriched, 775.0 nCPM)
- MUC12: (cell type enhanced, 1215.1 nCPM)
- MUC13: (cell type enhanced, 1143.1 nCPM)
- MUC17 (mucin 17, cell surface associated): (cell type enriched, 1256.4 nCPM)
- MUC3A: (cell type enhanced, 386.2 nCPM)
- MVP: (cell type enhanced, 507.6 nCPM)
- MYH14: (cell type enhanced, 1267.1 nCPM)
- MYO15B: (cell type enhanced, 426.9 nCPM)
- MYO1A: (cell type enriched, 367.6 nCPM)
- MYO7B: (cell type enhanced, 304.9 nCPM)
- MYORG: (cell type enhanced, 69.7 nCPM)
- MYRFL: (cell type enhanced, 179.8 nCPM)
- NAAA: (cell type enhanced, 233.2 nCPM)
- NAALADL1: (cell type enriched, 610.1 nCPM)
- NAGS: (cell type enhanced, 43.2 nCPM)
- NAPRT: (group enriched, 505.0 nCPM)
- NAT2: (group enriched, 37.1 nCPM)
- NAT8: (cell type enhanced, 55.8 nCPM)
- NAT8B: (cell type enhanced, 126.6 nCPM)
- NBL1: (cell type enhanced, 412.5 nCPM)
- NDUFA13: (cell type enhanced, 628.5 nCPM)
- NDUFV2: (cell type enhanced, 173.1 nCPM)
- NGEF: (cell type enhanced, 134.8 nCPM)
- NHEJ1: (cell type enhanced, 29.0 nCPM)
- NHERF1: (cell type enhanced, 508.6 nCPM)
- NHERF4 (NHERF family PDZ scaffold protein 4): (cell type enhanced, 108.6 nCPM)
- NLRP6: (group enriched, 60.1 nCPM)
- NOX1: (group enriched, 76.6 nCPM)
- NOXO1: (cell type enhanced, 52.1 nCPM)
- NR0B2: (cell type enhanced, 50.0 nCPM)
- NR1H4: (cell type enhanced, 673.5 nCPM)
- NR1I2: (cell type enhanced, 61.1 nCPM)
- NR5A2 (nuclear receptor subfamily 5 group A member 2): (cell type enhanced, 457.6 nCPM)
- NRTN: (cell type enhanced, 77.2 nCPM)
- NUCB1: (cell type enhanced, 437.0 nCPM)
- NUDT14: (cell type enhanced, 58.8 nCPM)
- NUDT16: (cell type enhanced, 307.1 nCPM)
- NUDT18: (cell type enhanced, 38.4 nCPM)
- NXPE1: (group enriched, 535.4 nCPM)
- NXPE4: (group enriched, 169.2 nCPM)
- OASL: (cell type enhanced, 64.6 nCPM)
- OAT: (cell type enhanced, 1241.2 nCPM)
- OCEL1: (cell type enhanced, 124.7 nCPM)
- OCIAD2: (cell type enhanced, 634.3 nCPM)
- OTC (ornithine transcarbamylase): (cell type enhanced, 82.9 nCPM)
- OTOP2: (group enriched, 122.6 nCPM)
- OTOP3 (otopetrin 3): (cell type enhanced, 20.3 nCPM)
- OXER1: (cell type enhanced, 14.2 nCPM)
- PADI2: (cell type enhanced, 225.7 nCPM)
- PAPSS2 (3'-phosphoadenosine 5'-phosphosulfate synthase 2): (cell type enhanced, 471.6 nCPM)
- PAQR8: (cell type enhanced, 2.0 nCPM)
- PARM1 (prostate androgen-regulated mucin-like protein 1): (cell type enhanced, 341.9 nCPM)
- PARP3 (poly(ADP-ribose) polymerase family member 3): (cell type enhanced, 30.7 nCPM)
- PBLD: (cell type enhanced, 395.6 nCPM)
- PCK1: (group enriched, 2117.1 nCPM)
- PCK2: (cell type enhanced, 41.1 nCPM)
- PCSK5: (cell type enhanced, 1868.4 nCPM)
- PDE4C (phosphodiesterase 4C): (cell type enhanced, 10.3 nCPM)
- PDE9A: (cell type enhanced, 513.9 nCPM)
- PDK4: (cell type enhanced, 1814.4 nCPM)
- PDLIM2: (cell type enhanced, 18.5 nCPM)
- PDZD7: (cell type enhanced, 88.4 nCPM)
- PDZK1: (group enriched, 325.2 nCPM)
- PEPD: (cell type enhanced, 849.5 nCPM)
- PFKFB4: (cell type enhanced, 112.4 nCPM)
- PFKL: (cell type enhanced, 317.3 nCPM)
- PHETA1 (PH domain containing endocytic trafficking adaptor 1): (cell type enhanced, 56.4 nCPM)
- PHGR1: (cell type enriched, 54118.6 nCPM)
- PHLPP2: (cell type enhanced, 285.5 nCPM)
- PIGR: (cell type enhanced, 8431.4 nCPM)
- PIGZ: (cell type enhanced, 284.5 nCPM)
- PKIB: (cell type enhanced, 900.5 nCPM)
- PLA2G10: (cell type enhanced, 150.9 nCPM)
- PLA2G12B: (group enriched, 121.2 nCPM)
- PLAAT2: (cell type enhanced, 79.1 nCPM)
- PLAAT4: (cell type enhanced, 531.5 nCPM)
- PLAC8: (cell type enhanced, 1933.5 nCPM)
- PLB1: (group enriched, 314.1 nCPM)
- PLCB3: (cell type enhanced, 159.2 nCPM)
- PLCD3: (cell type enhanced, 160.3 nCPM)
- PLEKHG6: (cell type enhanced, 170.0 nCPM)
- PLEKHJ1: (cell type enhanced, 319.0 nCPM)
- PLS1: (cell type enhanced, 613.3 nCPM)
- PMP22: (cell type enhanced, 1064.0 nCPM)
- POF1B: (cell type enhanced, 340.5 nCPM)
- POLD4: (cell type enhanced, 386.2 nCPM)
- PPP1R14D (protein phosphatase 1 regulatory inhibitor subunit 14D): (cell type enhanced, 377.5 nCPM)
- PPP1R16A: (cell type enhanced, 392.5 nCPM)
- PRAC1: (cell type enhanced, 607.6 nCPM)
- PRAC2 (PRAC2 small nuclear protein): (cell type enhanced, 22.1 nCPM)
- PRAP1: (cell type enriched, 11247.7 nCPM)
- PRODH: (group enriched, 5.9 nCPM)
- PRR13: (cell type enhanced, 44.4 nCPM)
- PRR15: (cell type enhanced, 198.1 nCPM)
- PRR15L: (cell type enhanced, 242.7 nCPM)
- PRSS36: (group enriched, 43.2 nCPM)
- PRXL2B: (cell type enhanced, 12.0 nCPM)
- PSMB9: (cell type enhanced, 240.4 nCPM)
- PSME2 (proteasome activator subunit 2): (cell type enhanced, 918.5 nCPM)
- PTGR1: (cell type enhanced, 1465.1 nCPM)
- PTPRH: (cell type enhanced, 274.3 nCPM)
- PTPRR: (cell type enhanced, 137.3 nCPM)
- PYCARD: (cell type enhanced, 430.6 nCPM)
- RAB17: (cell type enhanced, 231.9 nCPM)
- RAB26: (cell type enhanced, 197.2 nCPM)
- RAB6D: (cell type enhanced, 1.5 nCPM)
- RASL11A: (cell type enhanced, 108.1 nCPM)
- RBBP8NL: (cell type enhanced, 143.5 nCPM)
- RBP2: (cell type enriched, 5630.5 nCPM)
- RDH5: (cell type enhanced, 18.3 nCPM)
- RETSAT (retinol saturase): (cell type enhanced, 270.5 nCPM)
- RHOC: (cell type enhanced, 854.2 nCPM)
- RHOF: (cell type enhanced, 189.6 nCPM)
- RHPN2: (cell type enhanced, 436.6 nCPM)
- RNF186: (cell type enhanced, 81.2 nCPM)
- RPP25L: (cell type enhanced, 120.6 nCPM)
- RSAD2 (radical S-adenosyl methionine domain containing 2): (cell type enhanced, 138.2 nCPM)
- RSKR: (cell type enhanced, 15.3 nCPM)
- S100A6: (cell type enhanced, 21095.2 nCPM)
- SACK1E: (cell type enhanced, 125.6 nCPM)
- SAMD13: (cell type enhanced, 58.9 nCPM)
- SAT2 (spermidine/spermine N1-acetyltransferase family member 2): (cell type enhanced, 968.3 nCPM)
- SATB2 (SATB homeobox 2): (cell type enhanced, 500.6 nCPM)
- SCIN: (cell type enhanced, 553.9 nCPM)
- SCRN2: (cell type enhanced, 131.3 nCPM)
- SDCBP2: (cell type enhanced, 835.1 nCPM)
- SECTM1: (cell type enhanced, 74.3 nCPM)
- SELENBP1: (cell type enhanced, 1398.6 nCPM)
- SELENOP: (group enriched, 6545.4 nCPM)
- SEMA3B: (cell type enhanced, 378.9 nCPM)
- SEMA4G: (cell type enhanced, 73.7 nCPM)
- SEPHS2: (cell type enhanced, 373.2 nCPM)
- SERINC2: (cell type enhanced, 494.0 nCPM)
- SERPINA1: (cell type enhanced, 2752.3 nCPM)
- SFXN3: (cell type enhanced, 119.9 nCPM)
- SGK2: (cell type enhanced, 100.2 nCPM)
- SHROOM1: (cell type enhanced, 106.4 nCPM)
- SI: (cell type enriched, 1438.8 nCPM)
- SIAE: (cell type enhanced, 107.7 nCPM)
- SIRT6: (cell type enriched, 261.6 nCPM)
- SLC10A2: (cell type enriched, 431.9 nCPM)
- SLC10A5: (cell type enhanced, 6.6 nCPM)
- SLC13A1: (group enriched, 213.4 nCPM)
- SLC13A2: (group enriched, 345.5 nCPM)
- SLC15A1: (group enriched, 816.2 nCPM)
- SLC17A4: (cell type enhanced, 156.4 nCPM)
- SLC17A8: (cell type enhanced, 46.1 nCPM)
- SLC1A1: (cell type enhanced, 358.1 nCPM)
- SLC23A1: (cell type enhanced, 25.6 nCPM)
- SLC25A1: (cell type enhanced, 272.5 nCPM)
- SLC25A15: (cell type enhanced, 72.2 nCPM)
- SLC25A23: (cell type enhanced, 148.3 nCPM)
- SLC25A34: (group enriched, 53.8 nCPM)
- SLC25A45: (cell type enhanced, 89.3 nCPM)
- SLC25A5: (cell type enhanced, 2509.5 nCPM)
- SLC26A2 (solute carrier family 26 member 2): (group enriched, 2057.7 nCPM)
- SLC26A3: (cell type enriched, 4022.8 nCPM)
- SLC26A6: (cell type enhanced, 59.1 nCPM)
- SLC27A4: (cell type enhanced, 571.6 nCPM)
- SLC28A1: (group enriched, 248.3 nCPM)
- SLC28A2: (cell type enhanced, 63.3 nCPM)
- SLC2A2: (cell type enhanced, 226.3 nCPM)
- SLC2A5: (cell type enhanced, 211.9 nCPM)
- SLC2A7: (cell type enhanced, 4.7 nCPM)
- SLC30A10: (cell type enhanced, 159.3 nCPM)
- SLC34A3: (cell type enhanced, 80.2 nCPM)
- SLC35G1: (cell type enhanced, 58.6 nCPM)
- SLC39A4: (cell type enhanced, 237.9 nCPM)
- SLC39A5: (cell type enriched, 744.8 nCPM)
- SLC3A1: (cell type enhanced, 206.1 nCPM)
- SLC46A3: (cell type enhanced, 147.6 nCPM)
- SLC51A (solute carrier family 51 member A): (cell type enhanced, 311.9 nCPM)
- SLC51B: (group enriched, 679.6 nCPM)
- SLC52A3: (cell type enhanced, 141.7 nCPM)
- SLC5A1: (cell type enriched, 1403.9 nCPM)
- SLC5A12: (cell type enhanced, 377.7 nCPM)
- SLC5A4: (cell type enhanced, 7.6 nCPM)
- SLC5A9: (cell type enhanced, 96.1 nCPM)
- SLC67A1: (group enriched, 540.5 nCPM)
- SLC6A18: (group enriched, 6.3 nCPM)
- SLC6A19: (cell type enriched, 677.4 nCPM)
- SLC6A20 (solute carrier family 6 member 20): (cell type enhanced, 116.7 nCPM)
- SLC6A4: (cell type enhanced, 155.5 nCPM)
- SLC6A7: (cell type enhanced, 32.4 nCPM)
- SLC6A8 (solute carrier family 6 member 8): (cell type enhanced, 230.3 nCPM)
- SLC7A7: (cell type enhanced, 428.4 nCPM)
- SLC7A9: (cell type enriched, 878.5 nCPM)
- SLC9A2: (cell type enhanced, 152.7 nCPM)
- SMIM22: (cell type enhanced, 2039.1 nCPM)
- SMIM24: (group enriched, 3849.8 nCPM)
- SMIM31: (cell type enhanced, 202.3 nCPM)
- SMIM32: (group enriched, 30.6 nCPM)
- SMIM44: (cell type enhanced, 6.0 nCPM)
- SMLR1 (small leucine rich protein 1): (group enriched, 154.7 nCPM)
- SMPD3: (cell type enhanced, 153.8 nCPM)
- SMPDL3A: (cell type enhanced, 379.3 nCPM)
- SMPDL3B: (cell type enhanced, 58.1 nCPM)
- SNRPD3: (cell type enhanced, 106.2 nCPM)
- SOAT2: (cell type enhanced, 19.0 nCPM)
- SOWAHA: (cell type enhanced, 98.0 nCPM)
- SPIB: (group enriched, 90.1 nCPM)
- SPINT2: (cell type enhanced, 120.3 nCPM)
- SQOR: (cell type enhanced, 339.0 nCPM)
- SQSTM1: (cell type enhanced, 455.7 nCPM)
- SRI: (cell type enhanced, 1442.1 nCPM)
- ST14: (cell type enhanced, 540.5 nCPM)
- STAP2: (cell type enhanced, 425.4 nCPM)
- STBD1 (starch binding domain 1): (cell type enhanced, 15.0 nCPM)
- SUCLG1: (cell type enhanced, 620.3 nCPM)
- SULT1A2: (cell type enriched, 240.2 nCPM)
- SULT1B1: (cell type enhanced, 285.1 nCPM)
- SULT1C3 (sulfotransferase family 1C member 3): (cell type enhanced, 17.6 nCPM)
- SULT1E1: (cell type enhanced, 48.6 nCPM)
- SUSD2: (cell type enhanced, 149.1 nCPM)
- TAC3 (tachykinin precursor 3): (cell type enhanced, 106.5 nCPM)
- TACO1: (cell type enhanced, 35.1 nCPM)
- TBX10: (group enriched, 41.1 nCPM)
- TCN2: (group enriched, 531.2 nCPM)
- TDP2: (cell type enhanced, 656.8 nCPM)
- THOP1: (cell type enhanced, 281.0 nCPM)
- TICAM1: (cell type enhanced, 333.7 nCPM)
- TINAG: (group enriched, 207.3 nCPM)
- TJP3: (cell type enhanced, 257.4 nCPM)
- TKFC: (cell type enhanced, 374.6 nCPM)
- TLDC2 (TBC/LysM-associated domain containing 2): (cell type enhanced, 134.0 nCPM)
- TM4SF20: (group enriched, 796.4 nCPM)
- TM4SF5: (cell type enhanced, 617.6 nCPM)
- TM6SF2: (group enriched, 3.9 nCPM)
- TMC4: (cell type enhanced, 63.0 nCPM)
- TMC5: (cell type enhanced, 862.7 nCPM)
- TMEM106C: (cell type enhanced, 332.6 nCPM)
- TMEM125: (cell type enhanced, 147.1 nCPM)
- TMEM139: (cell type enhanced, 81.4 nCPM)
- TMEM141: (cell type enhanced, 82.4 nCPM)
- TMEM150B: (cell type enhanced, 106.7 nCPM)
- TMEM171 (transmembrane protein 171): (cell type enhanced, 115.5 nCPM)
- TMEM176A: (cell type enhanced, 1155.7 nCPM)
- TMEM176B: (cell type enhanced, 899.6 nCPM)
- TMEM220: (cell type enhanced, 641.3 nCPM)
- TMEM229A: (cell type enhanced, 7.9 nCPM)
- TMEM236: (cell type enhanced, 239.2 nCPM)
- TMEM25 (transmembrane protein 25): (cell type enhanced, 143.1 nCPM)
- TMEM252: (cell type enriched, 56.9 nCPM)
- TMEM253: (cell type enriched, 184.5 nCPM)
- TMEM256: (cell type enhanced, 660.1 nCPM)
- TMEM37: (cell type enhanced, 545.0 nCPM)
- TMEM41A: (cell type enhanced, 244.2 nCPM)
- TMEM45B: (cell type enhanced, 465.8 nCPM)
- TMEM54: (cell type enhanced, 1522.0 nCPM)
- TMEM82: (group enriched, 176.4 nCPM)
- TMEM92: (group enriched, 295.0 nCPM)
- TMIGD1: (cell type enriched, 804.6 nCPM)
- TMPRSS15: (cell type enhanced, 50.8 nCPM)
- TMPRSS2: (cell type enhanced, 465.3 nCPM)
- TMT1B (thiol methyltransferase 1B): (cell type enhanced, 181.6 nCPM)
- TMUB1: (cell type enhanced, 175.5 nCPM)
- TNFRSF10D: (cell type enhanced, 208.8 nCPM)
- TNIP2: (cell type enhanced, 158.9 nCPM)
- TPMT: (cell type enhanced, 201.5 nCPM)
- TPRN: (cell type enhanced, 138.0 nCPM)
- TREH: (cell type enhanced, 177.7 nCPM)
- TRIM15: (cell type enhanced, 1.9 nCPM)
- TRIM3: (cell type enhanced, 37.3 nCPM)
- TRIM31: (cell type enhanced, 14.7 nCPM)
- TRPM4: (cell type enhanced, 189.8 nCPM)
- TRPM6: (cell type enhanced, 219.6 nCPM)
- TRPV3: (cell type enhanced, 64.3 nCPM)
- TSLIG3C: (cell type enhanced, 90.2 nCPM)
- TSPAN1: (cell type enhanced, 1953.6 nCPM)
- TSPAN8: (cell type enhanced, 3175.4 nCPM)
- TST: (cell type enhanced, 527.0 nCPM)
- TTC36 (tetratricopeptide repeat domain 36): (group enriched, 164.1 nCPM)
- TTC38 (tetratricopeptide repeat domain 38): (cell type enhanced, 196.5 nCPM)
- TUBAL3: (cell type enriched, 20.9 nCPM)
- UGDH: (cell type enhanced, 642.3 nCPM)
- UGT2B17: (group enriched, 150.6 nCPM)
- UNC5CL: (cell type enhanced, 36.4 nCPM)
- URAD: (cell type enhanced, 166.0 nCPM)
- USH1C: (cell type enhanced, 448.1 nCPM)
- VIL1: (cell type enhanced, 558.6 nCPM)
- VILL (villin like): (cell type enhanced, 187.9 nCPM)
- VIPR1: (cell type enhanced, 99.2 nCPM)
- VSIG2: (cell type enhanced, 472.6 nCPM)
- XPNPEP2: (cell type enriched, 497.8 nCPM)
- ZBTB7B: (cell type enhanced, 172.4 nCPM)
- ZNF488 (zinc finger protein 488): (cell type enhanced, 25.8 nCPM)
- ZNF575 (zinc finger protein 575): (cell type enhanced, 31.1 nCPM)
- ZNF821 (zinc finger protein 821): (cell type enhanced, 193.7 nCPM)
- ZP2: (group enriched, 6.3 nCPM)
- ZZEF1: (cell type enhanced, 381.3 nCPM)

Gene class: Elevated expression in Enterocytes (cell type group)
